# focal segmental glomerulosclerosis

Organism: Mus musculus
Source: miEAA, MNDR mature

microRNAs (1):
- mmu-miR-206-3p
